# increased mitochondrial size

Organism: Rattus norvegicus
Source: Rat Genome Database, Mammalian Phenotype annotations

increased size of the cellular organelles responsible for energy production

Genes whose perturbation gives this phenotype (1):
- Fxn (frataxin): PMID:29223733

Identifier: MP:0011630
Synonyms: enlarged mitochondria; increased mitochondria size
Parent terms: is a abnormal mitochondrial morphology
